Organism: Homo sapiens
Source: Enrichr library Rummagene transcription factors
Set type: gene sets mined from supplementary tables of open-access papers
Resource: https://rummagene.com/

Genes (31):
- ACMSD (aminocarboxymuconate semialdehyde decarboxylase)
- AGXT2 (alanine--glyoxylate aminotransferase 2)
- ALDH6A1 (aldehyde dehydrogenase 6 family member A1)
- AMT (aminomethyltransferase)
- BCKDHB (branched chain keto acid dehydrogenase E1 subunit beta)
- BPHL (biphenyl hydrolase like)
- CNDP2 (carnosine dipeptidase 2)
- CTH (cystathionine gamma-lyase)
- CXCL12 (C-X-C motif chemokine ligand 12)
- DDAH1 (dimethylarginine dimethylaminohydrolase 1)
- DIO2 (iodothyronine deiodinase 2)
- DIO3 (iodothyronine deiodinase 3)
- EGR1 (early growth response 1)
- FAH (fumarylacetoacetate hydrolase)
- GATM (glycine amidinotransferase)
- GCH1 (GTP cyclohydrolase 1)
- GCLC (glutamate-cysteine ligase catalytic subunit)
- GLUL (glutamate-ammonia ligase)
- GSTZ1 (glutathione S-transferase zeta 1)
- HGD (homogentisate 1,2-dioxygenase)
- IVD (isovaleryl-CoA dehydrogenase)
- KMO (kynurenine 3-monooxygenase)
- MCCC2 (methylcrotonyl-CoA carboxylase subunit 2)
- MTHFR (methylenetetrahydrofolate reductase)
- PAH (phenylalanine hydroxylase)
- PPARA (peroxisome proliferator activated receptor alpha)
- PYCR2 (pyrroline-5-carboxylate reductase 2)
- SLC22A5 (solute carrier family 22 member 5)
- SLC25A32 (solute carrier family 25 member 32)
- SMS (spermine synthase)
- UROC1 (urocanate hydratase 1)

Set: PMC6151027-12864 2018 5080 MOESM5 ESM.xlsx-Amino Acid Metabolism 33 AR-DEG-Symbol AR
Study: PMC6151027
